GO term: RNA polymerase II core complex assembly
Species: Aspergillus nidulans FGSC A4
Database: Gene Ontology annotations
Description: The aggregation, arrangement and bonding together of a set of components to form the eukaryotic RNA polymerase II core complex.
Identifier: GO:1990114
Synonyms: DNA-directed RNA polymerase II, core complex assembly
Parent terms: is a protein-containing complex assembly
Aspect: biological process
Evidence codes: IBA biological aspect of ancestor

Genes annotated directly (1):
- ANIA_01205 (prefoldin subunit 5): involved in, IBA
